Organism: Gallus gallus
Source: Gene Ontology annotations
Aspect: molecular function
Evidence codes: IEA electronic annotation

Genes annotated directly (1):
- SLC31A1 (solute carrier family 31 member 1): enables, IEA

GO term: silver ion transmembrane transporter activity
Enables the transfer of silver (Ag+) ions from one side of a membrane to the other.
Identifier: GO:0015080
Synonyms: silver transporter activity
Parent terms: is a transition metal ion transmembrane transporter activity
